# cdk11b

Organism: Danio rerio
Source: FishEnrichr library GO Biological Process 2018
Set type: genes annotated to a Gene Ontology biological process

Genes (53):
- bora (bora aurora kinase A activator)
- LOC101882006
- ccnd1 (cyclin D1)
- pimr53 (Pim proto-oncogene, serine/threonine kinase, related 53)
- stk10 (serine/threonine kinase 10)
- pimr47 (Pim proto-oncogene, serine/threonine kinase, related 47)
- cdc25b (cell division cycle 25B)
- LOC795735 (serine/threonine-protein kinase pim-1-like)
- runx1t1 (RUNX1 partner transcriptional co-repressor 1)
- pimr63 (Pim proto-oncogene, serine/threonine kinase, related 63)
- pimr48 (Pim proto-oncogene, serine/threonine kinase, related 48)
- si:ch211-202m22
- rbl2 (retinoblastoma-like 2 (p130))
- map2k4a (mitogen-activated protein kinase kinase 4a)
- cdk5rap3 (CDK5 regulatory subunit associated protein 3)
- map3k22 (mitogen-activated protein kinase kinase kinase 22)
- pak6b (p21 protein (Cdc42/Rac)-activated kinase 6b)
- pimr65 (Pim proto-oncogene, serine/threonine kinase, related 65)
- pimr50 (Pim proto-oncogene, serine/threonine kinase, related 50)
- pimr46 (Pim proto-oncogene, serine/threonine kinase, related 46)
- pimr64 (Pim proto-oncogene, serine/threonine kinase, related 64)
- pimr54 (Pim proto-oncogene, serine/threonine kinase, related 54)
- map2k4b (mitogen-activated protein kinase kinase 4b)
- map2k6 (mitogen-activated protein kinase kinase 6)
- stk3 (serine/threonine kinase 3 (STE20 homolog, yeast))
- map2k1 (mitogen-activated protein kinase kinase 1)
- cdkn1ca (cyclin dependent kinase inhibitor 1Ca)
- ccnd3 (cyclin D3)
- pimr55 (Pim proto-oncogene, serine/threonine kinase, related 55)
- ccsapb (centriole, cilia and spindle associated protein b)
- dmbx1a (diencephalon/mesencephalon homeobox 1a)
- pimr209 (Pim proto-oncogene, serine/threonine kinase, related 209)
- cdc25d (cell division cycle 25 homolog d)
- pimr62 (Pim proto-oncogene, serine/threonine kinase, related 62)
- pimr67 (Pim proto-oncogene, serine/threonine kinase, related 67)
- dlg1a (discs large MAGUK scaffold protein 1a)
- pimr66 (Pim proto-oncogene, serine/threonine kinase, related 66)
- pimr68 (Pim proto-oncogene, serine/threonine kinase, related 68)
- brinp1 (BMP/retinoic acid inducible neural specific 1)
- ccnd2a (cyclin D2, a)
- si:ch211-171h4
- brinp2 (BMP/retinoic acid inducible neural specific 2)
- map3k14a (mitogen-activated protein kinase kinase kinase 14a)
- pimr60 (Pim proto-oncogene, serine/threonine kinase, related 60)
- pimr51 (Pim proto-oncogene, serine/threonine kinase, related 51)
- map2k5 (mitogen-activated protein kinase kinase 5)
- cdc26 (cell division cycle 26 homolog)
- rbl1 (retinoblastoma-like 1 (p107))
- pimr56 (Pim proto-oncogene, serine/threonine kinase, related 56)
- map2k7 (mitogen-activated protein kinase kinase 7)
- dmbx1b (diencephalon/mesencephalon homeobox 1b)
- pimr201 (Pim proto-oncogene, serine/threonine kinase, related 201)
- si:ch211-152f23
